Cell type: Memory CD27+ B cell, Liver
Species: Homo sapiens
Database: CellMarker 2.0
Papers: Liver Immune Profiling Reveals Pathogenesisand Therapeutics for Biliary Atresia. Cell 2020 (PMID 33248023)
Tissue: Liver
Condition: normal

Marker genes (5):
- CD27 (CD27 molecule): experiment (PMID 33248023)
- CD19 (CD19 molecule): experiment (PMID 33248023)
- CD38 (CD38 molecule): experiment (PMID 33248023)
- IgD: experiment (PMID 33248023)
- MME (membrane metalloendopeptidase): reported as CD10; experiment (PMID 33248023)
